Organism: Homo sapiens
Source: miEAA, GO Annotations indirect mature

microRNAs (117):
hsa-miR-100-3p, hsa-miR-1207-5p, hsa-miR-1229-3p, hsa-miR-1236-3p, hsa-miR-124-3p, hsa-miR-126-3p, hsa-miR-1324, hsa-miR-133b, hsa-miR-1343-5p, hsa-miR-139-5p, hsa-miR-146a-3p, hsa-miR-146a-5p, hsa-miR-1470, hsa-miR-150-5p, hsa-miR-155-5p, hsa-miR-17-5p, hsa-miR-181a-5p, hsa-miR-185-3p, hsa-miR-193a-3p, hsa-miR-193b-3p, hsa-miR-19a-3p, hsa-miR-19b-3p, hsa-miR-200c-3p, hsa-miR-204-5p, hsa-miR-223-3p,
hsa-miR-224-5p, hsa-miR-26b-5p, hsa-miR-28-5p, hsa-miR-299-3p, hsa-miR-3121-3p, hsa-miR-3126-5p, hsa-miR-3127-3p, hsa-miR-3150a-3p, hsa-miR-3151-5p, hsa-miR-3166, hsa-miR-3175, hsa-miR-320a-3p, hsa-miR-320b, hsa-miR-320c, hsa-miR-320d, hsa-miR-335-5p, hsa-miR-3667-3p, hsa-miR-3714, hsa-miR-3909, hsa-miR-3925-3p, hsa-miR-4253, hsa-miR-4278, hsa-miR-4283, hsa-miR-4290, hsa-miR-4429,
hsa-miR-4456, hsa-miR-4468, hsa-miR-4489, hsa-miR-4492, hsa-miR-4498, hsa-miR-4505, hsa-miR-4651, hsa-miR-4659a-3p, hsa-miR-4659b-3p, hsa-miR-4667-3p, hsa-miR-4667-5p, hsa-miR-4691-5p, hsa-miR-4698, hsa-miR-4700-5p, hsa-miR-4731-5p, hsa-miR-4761-3p, hsa-miR-4763-3p, hsa-miR-494-3p, hsa-miR-494-5p, hsa-miR-5001-5p, hsa-miR-532-5p, hsa-miR-541-3p, hsa-miR-5787, hsa-miR-605-3p, hsa-miR-6072,
hsa-miR-608, hsa-miR-6132, hsa-miR-622, hsa-miR-642a-5p, hsa-miR-654-5p, hsa-miR-663a, hsa-miR-6736-3p, hsa-miR-6749-3p, hsa-miR-6756-3p, hsa-miR-6756-5p, hsa-miR-6763-5p, hsa-miR-6766-5p, hsa-miR-6769a-5p, hsa-miR-6769b-5p, hsa-miR-6782-5p, hsa-miR-6789-5p, hsa-miR-6792-3p, hsa-miR-6808-5p, hsa-miR-6824-5p, hsa-miR-6825-5p, hsa-miR-6826-3p, hsa-miR-6836-5p, hsa-miR-6852-3p, hsa-miR-6862-5p, hsa-miR-6873-5p,
hsa-miR-6875-3p, hsa-miR-6875-5p, hsa-miR-6884-3p, hsa-miR-6891-3p, hsa-miR-6893-5p, hsa-miR-7-5p, hsa-miR-762, hsa-miR-7845-5p, hsa-miR-8063, hsa-miR-8089, hsa-miR-9-3p, hsa-miR-9-5p, hsa-miR-92a-2-5p, hsa-miR-92b-3p, hsa-miR-939-5p, hsa-miR-940, hsa-miR-96-3p

microRNA set: positive regulation of oligodendrocyte differentiation (GO:0048714)
